Organism: Homo sapiens
Source: CellMarker 2.0
Tissue: Subcutaneous adipose tissue
Condition: normal

Marker genes (1):
- TFRC (transferrin receptor): reported as CD71; experiment (PMID 26990635)

Cell type: Megakaryocyte progenitor cell, Subcutaneous adipose tissue
Cell Ontology: CL:0000553
Papers: Human adipose tissue-derived stromal cells can differentiate into megakaryocytes and platelets by secreting endogenous thrombopoietin. Journal of thrombosis and haemostasis : JTH 2016 (PMID 26990635)
